Gene list: NB12
Species: Homo sapiens
Database: Harmonizome dataset GDSC Cell Line Gene Expression Profiles
Set type: cell line
Association: gene-cell line associations by differential expression of gene across cell lines
Measurement: gene expression by microarray

High expression (237):
ZFHX3 ATP10D PGRMC2 SLC2A3P1 CERK RABGGTB DOCK4 GFRA2 PHOX2A KLHL20 TGFB3 NTRK3 FPGT PHOX2B COPS8 CCDC68 POPDC2 EXTL2 CDKN1B NHLH2 GEM CHST2 KIFAP3 FBXL7 PRKCA
DRC11 CYP2E1 GADD45A AVIL SIX3 PDIA2 ARID4B FOXJ3 MAP3K12 MFAP4 SLC6A2 ABCA8 IGSF3 CEND1 CDK14 SYN2 STRA6 MARF1 DNAI1 LOC644450 NTNG1 FKTN IGSF1 PROX1 ZFP30
RWDD3 CADPS2 HBE1 TBX2 SEPTIN2 LRRN2 PREPL RGS4 SLC25A17 PRPF38B DCAF8 MARCHF6 LRRN3 NKX3-2 HERC1 STXBP3 JADE3 GFAP USP12 RASL11B ADGRA3 EPHA5 NEK1 HTR2B PTGDS
PDZRN3 ALDH2 RBPMS APC PGAM2 PLA2G3 CEP162 NR3C2 RMDN3 REN PBXIP1 GPSM2 PAQR3 TRIO DOCK10 CETP MAGI2 ATP1A2 FMOD ARVCF ARMC9 PEX1 ITGB3BP CBS ZBTB18
CHRNA3 FANCC ACKR3 PCLO SLC30A9 GABRA3 STMN2 ABCC8 GRM1 CLCC1 PDE8B FUBP3 IFRD1 SLIT3 ANGEL2 VEGFD COL6A3 PDGFRA ARPP19 NEO1 KDM5B TAC3 BBS10 CETN3 MMP11
AQP1 KHDC4 RAB28 SLC24A1 DCUN1D4 EVL SHC1 ZNF20 ITPR1 LHFPL2 DLGAP2 SCLY USP33 GPR85 ZSCAN32 CBR4 SMYD3 JAM2 CEP170 ISOC1 HDGFL3 MANSC1 NLGN4X PPM1D CALCOCO1
BBS1 ARHGEF11 DPH5 TIA1 ARNT CILP APOLD1 BABAM2 ARHGEF3 MEIS1 IBTK TAS2R10 FNBP1L TMOD1 WASF1 ATP1A1 TLX2 OGDHL OCRL ENPEP PKD2 AGL HEPH SVEP1 LRP1
EYA4 PTCH1 PDGFD ABCB6 AKT3 CEP290 SRGAP2 MICAL1 TUBGCP4 ZMAT4 EP400 ARHGAP5 WIF1 H3-3B RGS5 ISLR FRG1 NUP133 HK2 BCL2 KCTD3 JAG1 RCN2 CLIP3 PLS3
PHTF2 DGKI GLYR1 ZNF571 EPB41L4A THBS4 LRRC17 TMEM176B CDKN1A NDN MAB21L2 ACSL1 NCAM1 PRDX6 HAND2-AS1 EIF3K DACT1 PMS1 TMEFF1 F10 SOX11 LRRC49 PPARGC1A FAIM2 MAGEB1
TMEM176A SERINC1 PPARD HSD11B2 GAGE7 HMG20A ZFP37 ENO3 ZC4H2 BLTP1 PTCD2 PRRC2B

Low expression (308):
MANF, CASD1, TEP1, TOMM40, LIMD1, CFLAR, ZC3H12A, TMEM163, LINC00869, TSR1, ITGA6, NFKBIA, QRSL1, H2BC4, GPS2, PAX4, ALPK1, TRIM14, CYB561D2, MEIS3P1, CRK, MED18, CASP4, TSPAN15, NEFL,
APOBEC3A, ELOA, GLIPR1, HNRNPUL2, CELSR3, PTPN1, REPS1, GTF2H3, AP2S1, INSIG1, CSRP1, UBN1, ITPR3, TIMM50, ACTG1, SRPX2, IFI30, GNL3L, ADAT1, UBB, EDC3, ASTE1, PRKAR2A, TMBIM6, REL,
AGPAT2, TNK1, TACC1, ALOX15, PLP2, PRPF19, RFWD3, ZNF611, SUCLG2, KDELR1, EIF3I, AP3B2, GADD45B, JADE2, ZNF544, GCH1, TREM2, MYD88, FBXW12, HOXA9, CAP2, FLG, KLHL29, CDC37, HACD1,
ARFGEF2, GLI3, SFMBT1, SIRAL2, CEP170B, RALY, TMEM160, PIWIL1, TMEM62, NSD1, ITCH, SMG1, ANK1, TTC17, KIF3B, NSMCE2, BCAM, ABCA11P, SELL, CASZ1, ZFP36L1, KREMEN2, SFTPB, BLTP2, CASP2,
PLAU, SEC13, PRICKLE3, GGTLC1, AGFG1, ATP8B1, DUSP5, TMEM185B, KIAA0040, NACC1, ZNF160, HAUS2, MLEC, ULBP2, PTP4A2, FAIM, ST3GAL4, OR10H1, PDGFA, SIK1, SAE1, ABCC9, PLAAT3, CD70, CDV3,
TCF7, ARF6, CD207, NMT1, LDLRAP1, ZNF224, IL15RA, NEDD4L, NAPG, DNASE2, FER1L4, PHF11, FBXL18, SYNPO2, MTPAP, APOL1, IGF2, B3GALNT1, HK3, HOXB7, PRKCD, COL26A1, NF1, HOXA4, KCMF1,
HLTF, IRF7, INPP4B, SOX13, SPAG7, PABPN1, GINS4, BAIAP2, FAM107A, MPHOSPH8, MYO1A, C1QTNF1, ME1, SLC30A1, MRPL52, FLI1, KIR3DX1, PTGIS, VASP, ZNF652, NBN, ZNF232, DCAF4, TFAM, RNF32,
ZC3HAV1, STYK1, PYCR3, RPAIN, H3C6, LANCL2, CACNA2D2, CCDC6, IMPA2, SH2D3A, EGLN2, ATXN7L1, MYH15, ANXA4, NIP7, TPD52, CELP, IFIT2, ANXA2P2, EIF5B, YWHAB, PROM1, OXT, DMAC2L, PRRG2,
ACAA1, PGF, CHRNG, BACE2, HLA-F, OR2H2, RPL27A, SUMO3, MADCAM1, EFNB3, CD209, EHD4, DRD2, ARSD, ABCG1, RPS6KB2, SLCO4A1, TFPT, TMED1, ESR2, CARD14, ERGIC2, SYP, MGC12488, NME6,
ZNF671, IFITM3, ITPKA, EMC6, STXBP2, HLA-DQB1, PCDH12, DHX34, NRXN3, EMC8, MAD2L1BP, SH2D1A, ADGRG3, GRAMD2B, HSD17B2, OGFOD1, AGPAT3, HSF2BP, USP36, PFKFB4, TENT5C, RBM4, SNX10, AMELX, RPN2,
FKSG49, OR11A1, RHOH, DBT, SLC35A3, RPS6KA1, CBR3, CPB2, BTC, DMC1, LITAF, IMP4, CDC27, KLK3, LAMB1, GPX5, ACTR3, BATF, MAFG, YIPF4, H2AC16, IQCC, PTPRU, VPREB3, CYP2C8,
CD180, GEMIN7, RALGPS2, DDX27, DOCK9, PDE4C, PSD4, H4C1, IFNA17, BRPF1, FUT7, XRCC3, PARP12, SPON1, ACAP1, CCND3, MYO1C, TNFAIP3, TAP2, GATC, RNF19A, NR1H4, TRPC4AP, LHX3, FBXW4,
PARL, SPR, MSH3, ZNF587, COX17, F11R, ZNF562, MBNL3
